Lymphatic filariasis
Homo sapiens, Enrichr library Rare Diseases AutoRIF ARCHS4 Predictions

Set type: genes associated with a disease
Resource: https://amp.pharm.mssm.edu/geneshot/

Genes (200):
ABTB1, ACSL1, ADAM8, ADGRE5, ADORA2A, ALOX5, ANXA11, AOAH, AP5B1, APBB1IP, APOBR, AQP9, ARAP1, ARHGAP27, ARHGAP30, ARHGAP4, ARHGAP45, ARHGEF1, ARPC1B, ARRB2, BCL3, C3AR1, C5AR1, CCR1, CCR5,
CD4, CD53, CD68, CEBPB, CHST15, CORO1A, CSF2RB, CSK, CTDSP1, CTSH, CTSS, CTSZ, CYBA, CYTH1, CYTH4, DHX58, DOCK2, DOK3, EFHD2, EHBP1L1, EHD1, ELF4, ELL, EMILIN2, EVI2B,
FCGRT, FERMT3, FGR, FMNL1, FURIN, GAK, GBP2, GMIP, GNAI2, GPSM3, GRK2, GRK6, GRN, HCK, HCLS1, HK3, HLA-A, HLA-B, HLA-C, HLA-E, IFI30, IFNGR2, IKBKG, IL10RA, IL17RA,
IL4R, IL6R, IRF5, IRF9, ISY1-RAB43, ITGAX, KLF13, LAPTM5, LCP1, LCP2, LGALS9, LILRA6, LILRB2, LILRB3, LILRB4, LITAF, LRP10, LRRC25, LSP1, LYN, MAN2B1, MAP3K11, MAPKAPK2, MGAT1, MOB3C,
MPEG1, MVP, MX2, MYD88, MYO1F, MYO1G, MYO9B, NADK, NBEAL2, NCF1, NCF1B, NCF1C, NCF2, NCF4, NCKAP1L, NFAM1, NFKB1, NFKB2, NINJ1, NLRC5, NOD2, NPL, NUCB1, OAZ1, OGFR,
OSCAR, PARP10, PARP12, PIK3AP1, PIK3CD, PIK3R5, PILRA, PIM3, PLCB2, PLEKHO2, PPM1M, PPP1R18, PRKCD, PSAP, PTAFR, PTPN6, RAB35, RAB5C, RAPGEF1, RASSF5, RELB, RHOG, RIN3, RNF19B, RPS6KA1,
RXRA, SBNO2, SECTM1, SELPLG, SH3BP1, SHKBP1, SIGLEC1, SIGLEC9, SIPA1, SIRPA, SLC15A3, SMAP2, SPI1, SQOR, STAT6, STK40, STX11, STXBP2, SUN2, TAP1, TBXAS1, TCIRG1, TFEB, TGFB1, THEMIS2,
TICAM1, TLN1, TLR2, TLR8, TMBIM1, TMEM127, TNFAIP2, TNFRSF14, TNFRSF1B, TNIP1, TOM1, TRAF1, TRAPPC14, TRIM25, TYK2, TYMP, UNC13D, UNC93B1, VASP, VAV1, VSIR, WAS, WIPF1, ZC3H12A, ZDHHC18
